Relations of Homo sapiens CCDC68 in MSigDB transcription factor motif sets, through Pathway Commons

CCDC68 has its expression controlled by CDX2; IRF1; IRF2; SPI1.